# developmental and epileptic encephalopathy 15

Organism: Danio rerio
Source: Alliance of Genome Resources disease annotations
Evidence codes: IEA electronic annotation

A developmental and epileptic encephalopathy that has material basis in homozygous or compound heterozygous mutation in the ST3GAL3 gene on chromosome 1p34.

Associated genes (2):
- st3gal3b (ST3 beta-galactoside alpha-2,3-sialyltransferase 3b): implicated via orthology, IEA based on ST3GAL3 (Hsa)
- st3gal3a (ST3 beta-galactoside alpha-2,3-sialyltransferase 3a): implicated via orthology, IEA based on ST3GAL3 (Hsa)

Identifier: DOID:0080414
Synonyms: DEE15; early infantile epileptic encephalopathy 15; EIEE15
Parent terms: is a early infantile epileptic encephalopathy; is a autosomal recessive disease; is a developmental and epileptic encephalopathy
